GO2001240 negative regulation of extrinsic apoptotic signaling pathway in absence of ligand
Rattus norvegicus, miEAA, miRWalk GO mature

microRNAs (2):
- rno-miR-29a-3p
- rno-miR-29c-3p
